# cobblestone lissencephaly without muscular or ocular involvement

Organism: Homo sapiens
Source: GenCC gene-disease validity submissions

Genes (2):
- LAMB1 (laminin subunit beta 1): moderate (autosomal recessive, Ambry Genetics); moderate (unknown, ClinGen); strong (autosomal recessive, Genomics England PanelApp); strong (autosomal recessive, Labcorp Genetics (formerly Invitae)) PMID:23472759 PMID:25925986; 3 more
- TMTC3 (transmembrane O-mannosyltransferase targeting cadherins 3): supportive (autosomal recessive, Orphanet) PMID:27773428 PMID:28973161

Identifier: MONDO:0014077
